# adult olfactory receptor neuron Ir76a ac4

Organism: Drosophila melanogaster
Source: Alliance of Genome Resources curated wild-type expression

Adult olfactory receptor neuron that expresses the ionotropic receptor (Ir) 76a and the co-receptors Ir76b and Ir25a and has its dendrite in antennal coeloconic sensillum ac4 (Benton et al., 2025). It responds to phenylethylamine, ethylamine and ammonia (Benton et al., 2009; Benton et al., 2025). Its axon innervates antennal lobe glomerulus VM4 bilaterally (Silbering et al., 2011; Benton et al., 2025). It develops from an Nba precursor (Benton et al., 2025). There are approximately 30 of these cells per side in females and 24 in males (Grabe et al., 2016; Benton et al., 2025).

Genes expressed here (3):
- Ir76a (Ionotropic receptor 76a): (adult stage, in situ reporter) PMID:21940430
- rn (rotund): (adult stage, in situ reporter) PMID:24268416
- Ir76b (Ionotropic receptor 76b): (adult stage, in situ reporter) PMID:25412082

Identifier: FBbt:00110018
Synonyms: ionotropic receptor neuron Ir76a; Ir76a ac4; ORN (VM4); ORN ac4C; ORN ac4X; ORN Ir76a
Parent terms: is a antennal olfactory receptor neuron of coeloconic sensillum; is a bilateral antennal lobe receptor neuron
